Transcription factor: Fosl2 (fos-like antigen 2)
Organism: Mus musculus
Source: UniBind robust binding sites (part 1 of 3)
Method: ChIP-seq peaks with a well-placed motif match, within 1000 bases of a transcription start site; from most of the collection's experiments

Genes with a site, most supported first (8082):
Pcmtd1, Gm29358, Gigyf2, Sh3bp4, Ubxn4, Cfap126, Gm37542, D730003I15Rik, Tnfaip3, Arhgap18, ENSMUSG00000097742, Jmjd1c, Slc17a8, Ddit3, ENSMUSG00000092384, LOC139637967, Slc35e4, Xbp1, Rtn4, Gm12273, Specc1, Kctd11, Mir6924, Slfn10, Nme1,
Nme1-nme2, Spag9, Nr1d1, Recql5, Sap30bp, H3f3b, Mfsd11, Srsf2, Rbm25, Mideas, Flvcr2, ENSMUSG00000113361, Ncapg2, D430020J02Rik, ENSMUSG00000053499, Ippk, Gm47586, Tnpo1, Ankrd55, Gm26660, Glud1, Shld2, Gm18811, Zfp219, Gm49086,
Wdfy2, Mir8098, Kbtbd7, Elf1, Fbxo4, Gm20957, 2310043O21Rik, Trib1, ENSMUSG00000098308, Plec, Gm49173, Vdr, Tuba1c, Gtpbp8, Agpat4, Ticam1, Myl12a, Gm49909, Rhoq, Socs5, Rmc1, Mapre2, Wdr36, Smim3, ENSMUSG00000076229,
ENSMUSG00000117754, Gm54420, Slc25a45, Jak2, Cacul1, ENSMUSG00000092655, Fam107b, Ptpa, Pip5kl1, ENSMUSG00000075405, Tnfaip6, Dhrs9, Bbs5, Eif3j1, ENSMUSG00000104603, Prnp, Prn, Srxn1, Src, Lmna, Slc39a1, S100a3, Mcl1, Eif4e, Mir1956,
ENSMUSG00000087049, Atosb, Ttc39a, Ttc39aos1, Stk40, Map7d1, Capzb, Camta1, Klhl21, Gm9768, Abcb8, Gm43020, Gm43717, Lrrc8b, Wsb2, Asl, Zkscan1, Cav2, Ndufa5, Asb15, Lncpint, Stmp1, Creb5, Capg, Paip2b,
ENSMUSG00000108574, ENSMUSG00000107946, Emp1, Capns1, Emp3, Gm44507, Ptpre, ENSMUSG00000110015, Clcn3, Usp38, Gm45640, Adgrg1, Ist1, Osgin1, Cdt1, Tomm20, Shisa5, Tgfbr2, Wdr13, Ptp4a1, Coq10b, Aox1, 9930111H07Rik, Otos, ENSMUSG00000100247,
Gm37954, Slc45a3, Gm29103, Ppp1r15b, Gm26616, Dennd1b, Gm37045, Gm37648, Rc3h1, Tagln2, Opn3, Chml, Akt3, Cnih4, Capn2, Gm38358, Vash2, Stx11, 1110002J07Rik, Gm26576, Sbno2, Midn, Cirbp, Ric8b, ENSMUSG00000054027,
Gm32468, Rnf41, Myl6b, Sertad2, Rel, ENSMUSG00000093006, Map2k3os, Zswim7, Ttc19, ENSMUSG00000087120, Mir22hg, Mir3971, Psmd11, Slfn2, Dusp14, Ankrd40, Snf8, Gm11537, Trim80, Septin9, Mafg, Gm11774, Dtnb, Gm39473, Rhoj,
Acyp1, Gtf2a1, Gm47507, Lgals8, A530046M15Rik, Elmo1, ENSMUSG00000113440, Zfp367, Erap1, ENSMUSG00000114554, 9330111N05Rik, Gm4211, Gm47851, Lgals3, ENSMUSG00000102151, Gm34643, Gm34529, Gm8705, Klf10, Tmem65, Micall1, Enthd1, Rapgef3, Itga5, Cdip1,
Ubald1, P2rx6, Lrrc74b, Med15, Pcyt1a, Slc49a4, Hspbap1, Tfg, Rcan1, 1600002D24Rik, 3300005D01Rik, Ezr, ENSMUSG00000085705, Zfp948, Brd4, Hsp90ab1, Tgif1, Ctnna1, Gm41693, Synpo, Nars1, Nedd4l, Tubb6, Zfp516, Rin1,
Efemp2, Rela, A430093F15Rik, Stx3, Dtx4, ENSMUSG00000118047, Smarca2, Sgms1, Frat2, Sfr1, Vim, Paxx, Qtman, Tank, Slc39a13, Alkbh3os1, Arl14ep, D330050G23Rik, Morrbid, Epb41l1, Zfp64, Mrgbp, Uckl1, Ca13, Smg5,
Adamtsl4, ENSMUSG00000087610, ENSMUSG00000088016, F3, Gm43823, Gbp2, Dpy19l4, Tpm2, Klf4, Gm49891, Mast2, Prdx1, Wasf2, Pla2g2e, Ddi2, Plekhn1, ENSMUSG00000089475, Fosl2, Tbc1d14, Gm43184, Cxcl10, Gpat3, ENSMUSG00000087611, Pop5, ENSMUSG00000081282,
4932422M17Rik, ENSMUSG00000106127, Ahcyl2, Isy1, Arl6ip5, H1f8, Zfp248, Gabarapl1, ENSMUSG00000097675, Opa3, Pvr, ENSMUSG00000090075, Sertad1, Zfp36, Actn4, ENSMUSG00000109467, Scn1b, Cyfip1, Isg20, Furin, Gm45220, Gm15416, Gm44633, Gm45614, Xylt1,
Bag3, Zfp511, Tubgcp2, Tspan4, Lsp1, Tnfrsf23, Gm14376, Palld, Lpar2, Elmod2, Zswim4, N4bp1, Mir1957b, Dnmt1, Phldb1, Dixdc1, Gm47271, ENSMUSG00000052143, Gm38111, Eef1a1, Tpbg, Nmnat3, Pccb, Parp3, Gpx1,
Qars1, Ptpn23, Lrrfip2, Csrnp1, ENSMUSG00000111639, Mpp4, Cdk15, ENSMUSG00000100437, Ptprn, Cab39, Cops8, Ankmy1, Serpinb8, Gm37368, Lgr6, Gm24086, ENSMUSG00000097448, Gm37731, Gm24988, Gm32391, Gm7626, Fcgr4, ENSMUSG00000102234, Rab3gap2, ENSMUSG00000094131,
Aig1, Slc60a2b, ENSMUSG00000097890, Smpdl3a, Tbata, Gadd45b, ENSMUSG00000083808, Nuak1, Gm47962, Bltp3b, Mir7688, Gm47480, ENSMUSG00000112716, Xpot, Gm47582, Lrp1, Erbb3, Tmem198b, Cd63, Gm11979, Upp1, ENSMUSG00000077621, Rufy1, Slc36a1os, Gjc2,
Srebf1, Kcnab3, Polr2a, Sgsm2, Gm28180, Ssh2, Rab34, E230016K23Rik, Mrm1, Atp5mc1, Krtap2-4, Coa3, 5033421B08Rik, Laptm4a, Rock2, Ifrd1, Gm7008, Sos2, Eif5, Atp5mj, Cep170b, Gm35413, ENSMUSG00000097009, Tbce, Gm48017,
Sugct, Stard3nl, Gm42683, H4c3, Serpinb9, Shc3, Gm48623, Glrx, Gm41043, Gm48300, Gm37590, Ankrd28, ENSMUSG00000115120, Ktn1, Sacs, Clu, ENSMUSG00000087221, Gm34150, Gm35019, Gm49077, Slc38a1, Slc38a2, Hdac7, Gm5475, Cela1,
Krt86, AU015336, Gm9968, Gm15638, ENSMUSG00000102101, Gm11146, Runx1, Synj2, ENSMUSG00000116644, Zfp983, ENSMUSG00000117070, Zfp945, Tnfrsf12a, Nherf2, Hmga1, Gm49774, Gm36199, ENSMUSG00000117575, Brd2, Gm50336, Gm9320, Gm50020, Mcfd2, Fosl1, Nrxn2,
Rtn3, ENSMUSG00000118369, Nebl, Lhx6, Zeb2, Zeb2os, ENSMUSG00000098566, Gm13778, Gm13780, Emc7, Chac1, Chp1, Exd1, Fam110a, Mmp24os1, Gm14221, Zswim1, Gm11476, Gm14321, Pik3ca, Ankrd50, Gm37170, Dclk1, Trim2, 1700113A16Rik,
Gba1, Shc1, Il6ra, Gm42809, Snx27, Ecm1, Dph5, A930005H10Rik, 1700061I17Rik, Gm4861, Metap1, Gm43724, Gm40182, Ufl1, Junos, I0C0044D17Rik, Cmpk1, Clspn, Tmem200b, Gm12992, Gm50475, Gpr3, Tmco4, Dnajb6, ENSMUSG00000053121,
Il6, Med28, 5830416I19Rik, Ankrd17, AI480526, Gm43661, Sbds, Tyw1, Mir129-1, Gm23010, Zyx, Kdm3a, Gm38114, Gm44012, Tmem43, Chchd4, Uba3, Gm5112, H2aj, ENSMUSG00000105415, Ercc1, Gm16184, Rps19, Lgals7, Zfp790,
Lin37, Plekha4, Ppp1r15a, ENSMUSG00000003271, ENSMUSG00000109602, Gm14377, ENSMUSG00000109341, ENSMUSG00000110301, Gm23100, Cln3, Apobr, Aldoa, Zfp771, Rnh1, Cd151, Dhcr7, ENSMUSG00000085573, Gm45555, Iqcn, Ocel1, Gm45602, Adcy7, Slc12a4, 6430548M08Rik, Mir7687,
Gm15775, ENSMUSG00000110498, Keap1, Herpud2, Gm29642, Septin7, Chek1, Rexo2, Pdcd7, Anxa2, Atosa, Gm29164, ENSMUSG00000065346, Tex264, 4930447F24Rik, Trex1, Pdcd6ip, Plp2, Tfe3, Gm14846, Rab39b, Gm25421, Gm1720, Lmbrd1, Dst,
Bend6, ENSMUSG00000103030, Satb2, ENSMUSG00000087022, Abcb6, Gm28199, Ppp1r12b, ENSMUSG00000097113, ENSMUSG00000104145, Gm37101, Rgs2, Rnasel, Gm5532, Gm37982, Mpz, Sdhc, F11r, Tmem63a, Cnksr3, Plagl1, Gm37299, Arfgef3, Gm32926, Mical1, Psap,
ENSMUSG00000112267, ENSMUSG00000112623, 2610008E11Rik, Ndufs7, Gm16104, Nfic, Glt8d2, Gm47073, Mmp19, Ap1b1, ENSMUSG00000085091, Aftph, Gm12092, ENSMUSG00000085090, Sqstm1, Zfp354b, Fnip1, Mprip, Borcs6, Acadvl, Gm12319, ENSMUSG00000064856, Mtmr4, Vps25, Snord104,
Gm22711, ENSMUSG00000105884, Unk, Ubald2, Sphk1, Cyth1, Fn3krp, E2f6, Psma3, Pcnx4, Gm17194, Tmem179, Gm28155, 4930447K03Rik, Gm48703, Rnf182, Gadd45g, Isca1, ENSMUSG00000089875, Rslcan18, Pdcd6, Lysmd3, Gm48730, Gm48575, Gm807,
Mast4, Parp8, Slmap, Gm15765, Gm49342, Pnp, Ipo4, Spata13, ENSMUSG00000114621, ENSMUSG00000114446, Gm4240, Gm30246, Ipo5, Gm49031, Baalc, Gm7691, Asap1, Maff, Atf4, Rangap1, Cyb5r3, Gm49463, Cox14, Gm16537, Krt8,
Hoxc10, Cbx5, Hnrnpa1, Gm37322, Gspt1, Mir1945, Etv5, Ppp1r2, Gm30790, Mir155hg, Dynlt1b, Riok2, Gm53028, Prss22, Pim1, 4833427F10Rik, Mdc1, Nfkbie, Rab5a, Ypel5, ENSMUSG00000117414, Wdr33, ENSMUSG00000097363, Mir6361, Srp19,
Seh1l, Gm26910, ENSMUSG00000118294, Clcf1, ENSMUSG00000117873, Syt12, ENSMUSG00000098462, Atg2a, Lrrn4cl, Fam111a, Gm50277, C730002L08Rik, Klf9, D930032P07Rik, Sfxn3, Gsto1, ENSMUSG00000092966, Itprip, Add3, Ccdc186, Celf2, Nacc2, Snhg7os, Ak8, Spaca9,
Gm14471, ENSMUSG00000075416, Ncs1, ENSMUSG00000108210, ENSMUSG00000086578, Ypel4, Prr5l, Mapkbp1, Shc4, Cds2, Plagl2, Pofut1, ENSMUSG00000085129, ENSMUSG00000083436, Slc9a8, A530013C23Rik, ENSMUSG00000092849, Tpd52, Mir3092, Mir7008, Hspa4l, Tiparp, 4931440P22Rik, Map9, Sh3d19,
Mef2d, Gm15417, Gm42674, Sprr1a, ENSMUSG00000105708, Gm43554, Gm43066, ENSMUSG00000105355, Gbp3, Gm26456, ENSMUSG00000083735, Pakap, Txn1, ENSMUSG00000086413, Klhl9, Gm26566, Dynlt4, ENSMUSG00000073753, Rcc1, Epha2, Ctnnbip1, Gm24381, ENSMUSG00000084807, Gm13645, ENSMUSG00000090057,
Chpf2, Gm43611, Gm43386, Cgref1, ENSMUSG00000106808, Tmem33, Gm40314, Bmp2k, Gm9484, Nudt9, Gm43545, ENSMUSG00000105826, Chek2, Hscb, Gm14508, Scarb1, Ywhag, Zscan21, Micall2, Mafk, Katnal1, Gm29591, Met, St7, ENSMUSG00000088832,
Mat2a, Particl, Cct7, Pex5, Foxm1, Olr1, H4c16, Gm43969, ENSMUSG00000085658, ENSMUSG00000107985, Dnaaf3, Tmem238, Ssc5d, Vasp, Gm44698, ENSMUSG00000108854, Kcnn4, Supt5, Hspb6, Proser3, Mir9769, Gm12758, ENSMUSG00000086526, ENSMUSG00000109039, ENSMUSG00000109329,
ENSMUSG00000108427, Gm44851, Crtc3, Pold3, Rhog, Tnrc6a, Stx4a, Edrf1, Irs2, Gm29243, 5430403N17Rik, Gm38414, Helt, Gm24580, Zfp869, Arhgap10, ENSMUSG00000097882, Nup93, Matcap1, ENSMUSG00000110611, Fhod1, Slc9a5, Ap1g1, Glg1, Zfp1,
A330074K22Rik, Gse1, Gm48674, Olfm2, Pate1, Vwa5a, Hspa8, Tbcel, Cbl, Gm47204, Fdxacb1, Cfap68, Arih1, Hexa, Gm16759, Tcf12, Ibtk, ENSMUSG00000103715, Ip6k2, Col7a1, Wdr45, Gm45208, Atp6ap2, Ddx3x, Snx12,
Gm14848, Pbdc1, Tsga10, Gm20257, Trak2, Stradb, ENSMUSG00000099707, Tmbim1, Gpr35, B230216N24Rik, Tmcc2, Kdm5b, Gm9687, C230024C17Rik, Axdnd1, Tnfsf4, Atf6, ENSMUSG00000053925, Fcrlb, Ly9, Dcaf8, Or10aa1, Gm38300, Gm38169, Gm38332,
ENSMUSG00000097845, Utp25, Gm4922, Sgk1, Herc4, ENSMUSG00000045391, Dnajc12, ENSMUSG00000112619, Arid5b, Gm48276, Timm13, Zfr2, Matk, Mfsd12, Txnrd1, Gm38560, Gm40723, Metap2, Tbc1d15, Mdm2, Tbk1, ENSMUSG00000086499, Smtn, Ewsr1, Rhbdd3,
Wdpcp, Mdh1, N4bp3, D930048N14Rik, Zkscan6, Ndel1, Tmem107, Aloxe3, Cd68, Xaf1, Rilp, Blmh, ENSMUSG00000070354, Evi2a, Acaca, Phospho1, Pecam1, Milr1, Psmd12, Cd300lb, Chmp6, Gm47705, Pnpla8, Gm47096, Gm10465,
Klhdc2, Zbtb1, Zbtb25, Pals1, ENSMUSG00000097081, Asb13, Gm11382, Ripk1, Serpinb6a, Gm47065, Cage1, Cltb, B230219D22Rik, Ctla2b, Gm49392, Zfp493, Gm48876, ENSMUSG00000114553, Pbrm1, ENSMUSG00000115275, 4933425B07Rik, Gm49319, Ap5m1, Exoc5, Trav12-2,
Trav5-2, Tinf2, Gm49067, Lgi3, ENSMUSG00000115366, Dock9, ENSMUSG00000115151, Gm19510, Gm2682, ENSMUSG00000097085, Gm25999, Gm49458, D930007P13Rik, Gm26569, 4632428C04Rik, ENSMUSG00000116946, ENSMUSG00000116617, ENSMUSG00000116793, Tnk2, Naa50, Boc, Mir3081, Gm49226, Sod1, Hmgn1,
Spsb3, Nubp2, Kctd20, ENSMUSG00000117080, Gtf2h4, Ddr1, Ppp1r11, Pla2g7, 1700071M16Rik, ENSMUSG00000089849, Pex39, Kat2b, ENSMUSG00000117446, Crem, Gm50024, Svil, ENSMUSG00000091561, Eif3j2, ENSMUSG00000093208, Pdgfrb, Slc26a2, Ctdp1, Gstp1, Rps6ka4, 2410080I02Rik,
Rpp30, Tm9sf3, Arhgap19, Mir5114, Gm50440, Dclre1c, Tor4a, Tubb4b, Hspa5, Traf1, Lypd6, Cytip, Fastkd1, Gm13686, Gm13684, ENSMUSG00000080873, Cd44, Duoxa1, ENSMUSG00000084897, Phf20, Gm14224, Gm14618, Dnajc5b, Naa15, Cd1d1,
S100a11, Lix1l, Csde1, Dbt, Mcub, Ak5, Sdcbp, Gm37355, Usp45, Ccdc107, Rmrp, Gne, Slc25a51, ENSMUSG00000073843, Slc31a2, Elavl2, Cc2d1b, Gm12743, Btbd19, Gnl2, Gjb4, ENSMUSG00000087575, Smpdl3b, Arhgef10l, Casp9,
Tnfrsf1b, Gm13091, Rpl22, Nadk, Lrrd1, ENSMUSG00000106269, Srpk2, ENSMUSG00000096832, ENSMUSG00000105987, ENSMUSG00000085099, Cpeb2, Arap2, Gm42569, Cwh43, Antxr2, Gm42759, Hnrnpd, Rps15a-ps5, Tchp, P2rx7, Mettl27, Zkscan5, Slc7a1, ENSMUSG00000107387, ENSMUSG00000098567,
ENSMUSG00000098767, ENSMUSG00000098874, Trbv31, E230016M11Rik, Gm44145, Rad18, Hrh1, Vgll4, Wnt5b, Klra2, Caprin2, Zfp954, Rps5, Zfp324, Bbc3, Plaur, Gm26810, Gm45628, 1810008I18Rik, Abhd2, ENSMUSG00000108387, Lipt2, Gm3200, Cavin3, Gm45667,
Gm45819, Gm15500, Gm44652, Pdzd9, ENSMUSG00000108935, Adgra1, Snapc2, ENSMUSG00000084783, Atp11a, Gm45745, 2310008N11Rik, Gtf2e2, Fgf20, Micu3, Mir7666, Cenpu, Trappc11, Nr2c2ap, Gm45714, Mt2, Gm45774, Cpne2, Mthfsd, Mmp13, Mrpl4,
4930461G14Rik, Parp16, Gm22145, Gm29395, Rrp9, Naa80, Timp1, Sh3kbp1, Rb1cc1, ENSMUSG00000090031, Adhfe1, Ly96, Gm38173, Gm37127, Il1r1, Il18rap, ENSMUSG00000102676, Cflar, ENSMUSG00000088973, Plekhm3, Prkag3, Cul3, Gm36970, Lrrfip1, Mir6346,
ENSMUSG00000101386, ENSMUSG00000101791, Etnk2, Gm18553, ENSMUSG00000079138, Gm28512, ENSMUSG00000091393, Sh2d1b1, Or10aa3, Gm37800, ENSMUSG00000097261, 1700023G09Rik, Sertad4, Gm15867, Mtfr2, Ahi1, Tmem200a, Gm47693, Prdm1, Gm47017, Ascc3, Adamts14, Gm47594, Gm28447, 4930543I11Rik,
Gm48023, Zwint, Arid3a, Fam174c, Atp8b3, Fzr1, Bpifc, Ndufa12, Rab3ip, ENSMUSG00000112627, ENSMUSG00000112711, Gm4065, Baz2a, ENSMUSG00000085803, Gm12055, ENSMUSG00000088010, Gm12094, Rhbdf1, Gm12111, Pank3, Mat2b, Wnt9a, Gm45605, Eif4a1, Cluh,
Mir132, Mir212, 1700016P03Rik, Myo18a, ENSMUSG00000084666, Znhit3, Krtap1-5, Krtap4-25, Krt13, Acly, Plekhh3, Gm11715, ENSMUSG00000085985, Sox9, Sphkos, Tmc6, Socs3, Eif4a3, Gm48774, Gm25408, Sypl1, 4933406C10Rik, ENSMUSG00000092931, ENSMUSG00000113792, Mir1938,
Stxbp6, Slc25a21, Trim9, ENSMUSG00000112945, Hif1a, Entpd5, Bbof1, Gm47116, Lyset, Moap1, Traf3, Wdr37, Gli3, Inhba, ENSMUSG00000114329, Gm48056, Gcnt2, Cap2, ENSMUSG00000114752, Naa35, Gm28557, Zfp738, Mctp1, F2r, Zswim6,
Gm18945, Il3ra, Dusp13b, Selenok, Ddhd1, Mir5131, Gm48917, Pip4p1, Gm30214, ENSMUSG00000114618, Pdlim2, Gm49293, ENSMUSG00000114980, Snord123, Atad2, Ndufb9, Tatdn1, Zfp572, Ccn4, ENSMUSG00000116289, ENSMUSG00000115693, Slc45a4, Arc, Gpt, Apol7a,
Gm49410, Srebf2, ENSMUSG00000093529, Atf1, Nr4a1, ENSMUSG00000089207, Fgd4, Gm49514, Umps, Gm15829, 1600019K03Rik, Cd80, Tigit, Gm15640, Gm29686, Col8a1, Cldnd1, Bach1, Gm49704, Dynlt1c, Acat3, Zfp677, 6330415G19Rik, Gm50070, Amdhd2,
Gm20493, Neu1, Dhx16, Tjap1, Calm2, Mpp7, Snrpd1, Mir6360, Mocos, Cd14, Gm38182, Rbm27, Gm4013, Csnk1g3, Gm33732, Csnk1a1, Gm50352, Gm22567, Tcf4, Ppp1r14b, Plaat5, Gm50345, Fads3, Zfp91, Lpxn,
Gm44505, ENSMUSG00000118374, Fas, Ifit3b, Erlin1, Scd4, Nfkb2, 4833438C02Rik, Gm26085, Il15ra, Zdhhc12, Phf19, Gm13448, Dab2ip, Gm13467, Gm13481, Gm14035, Rbms1, Fkbp7, ENSMUSG00000085417, Fjx1, Arhgap11a, Spred1, ENSMUSG00000093368, Gm14137,
Spg11, Gm14052, Dstn, Eif6, Gm16098, Blcap, Osbpl2, Adrm1, Gm29137, ENSMUSG00000083388, Gm37854, Gm5641, Gm42842, Tm4sf1, Dclk2, Gm43714, Zbtb7b, S100a6, Cdc42se1, Mllt11, Mir7014, Chd1l, Gm43075, Gm43135, ENSMUSG00000104973,
Lrif1, Rbm15, Gm43097, Vav3, Slc72a1, ENSMUSG00000106455, Gm43607, Cyp2u1, ENSMUSG00000097761, Gm22322, ENSMUSG00000106361, Gm16325, ENSMUSG00000086233, ENSMUSG00000085027, Pip4p2, ENSMUSG00000082008, Dnajb5, Col15a1, ENSMUSG00000081504, Rnf183, Wincr1, Mysm1, ENSMUSG00000086251, Cachd1, Kdm4a,
Gm12898, Macf1, Thrap3, Yars1, S100pbp, ENSMUSG00000077323, Gm28872, Fblim1, Fbxo6, Acot7, ENSMUSG00000105864, Abcb1b, Gm5106, ENSMUSG00000085352, Rheb, Abhd1, C030018K13Rik, ENSMUSG00000118495, ENSMUSG00000107050, Limch1, Prkg2, Lin54, ENSMUSG00000088742, Gbp9, Galnt9,
Cldn4, Pomp, Gm15409, ENSMUSG00000108207, Gm42788, Medag, B3glct, Tes, Gm15473, Gm4876, Ing3, Flnc, Gm43029, ENSMUSG00000087846, Gm42895, Akr1b8, Cyren, Ndufb2, Gm16272, Zfp775, Gpnmb, Gadd45a, Eif2ak3, Retsat, Elmod3,
Gm44089, Gm18422, Gm44107, C3ar1, Eno2, Tead4, Gprc5a, Plekha5, C2cd5, U2af2, Gm45133, Mill2, ENSMUSG00000084974, Zfp974, Gm26891, Ap2a1, Dkkl1, ENSMUSG00000088722, Selenos, Gm45081, Gm10974, Gm37608, Prss23, ENSMUSG00000109037, Lamtor1,
Tomt, Coq7, Nupr1, Bola2, Tlcd3b, Rassf7, Mrgprf, ENSMUSG00000108941, Gm45592, Gm7669, Ubxn8, ENSMUSG00000049476, Msmo1, Tmem38a, Smim7, Lonp2, Herpud1, Gm15890, Atp6v0d1, ENSMUSG00000104168, Wdr59, Chordc1, Gm27240, ENSMUSG00000110981, 4930546K05Rik,
Atp5mg, ENSMUSG00000111082, Gm25558, Clk3, ENSMUSG00000103486, Fem1b, ENSMUSG00000111423, Slc17a5, Cd109, Gm10634, Mthfsl, ENSMUSG00000100522, Gm37612, Uba7, Gm24259, Osbpl10, Gm33460, Gm35454, ENSMUSG00000110834, Clcn5, Uba1, Plac1, Ikbkg, F8, Mbtps2,
Eif1ax, Ctps2, Gm15261, Atp6v1h, ENSMUSG00000079671, ENSMUSG00000088153, Gm38319, Eya1, Tpp2, Gm3489, Raph1, Pard3b, Bard1, ENSMUSG00000093843, Aamp, Pnkd, Dnajb2, Gm29519, Ugt1a7c, Pam, Mir3473f, Gm37745, Pfkfb2, Gm28441, Gm37552,
Pla2g4a, Nmnat2, Gm29282, Gm36975, Zbtb37, Gas5, Gm26224, Gm22357, Gm22489, Sele, ENSMUSG00000103383, Mpc2, Dcaf6, Creg1, ENSMUSG00000102363, Gm37856, Uap1, Gm37145, Ifi203, ENSMUSG00000081214, Lbr, Eprs1, Gm37491, Rgs17, Fbxo30,
Perp, ENSMUSG00000046463, ENSMUSG00000111293, Gja1, Slc25a16, Col6a1, Dnmt3l, Cbarp, Slc41a2, Rfx4, Abtb3, Slc25a3, Tmcc3, Btg1, Gm48521, Gm48851, ENSMUSG00000112706, Rab21, ENSMUSG00000112301, Gm48591, Ppm1h, Slc16a7, Stac3, Kremen1, Hus1,
Zrsr1, Or2v1, 9930111J21Rik2, Trappc2b, Gm12205, Cdc42se2, G3bp1, Trpv2, Zfp287, Tvp23b, Per1, Mir22, Myo1c, ENSMUSG00000086474, Ccl7, Rsad1, Sp6, Gm11592, Cdk12, Rara, Eif1, Ifi35, Mpp3, Arf2, ENSMUSG00000083356,
Amz2, 4732490B19Rik, Grb2, Pgs1, Dnmt3aos, Rpl21-ps2, Gm18114, Gm36495, Sh3yl1, Acp1, Ahr, Gm48236, Rps29, ENSMUSG00000099021, ENSMUSG00000105788, ENSMUSG00000106279, 5830428M24Rik, L2hgdh, Dmac2l, Fut8, Sel1l, Kcnk10, Ppp4r3a, D130020L05Rik, Serpina4-ps1,
ENSMUSG00000097451, Cinp, 5033406O09Rik, Inf2, Adss1, Cdca4, Ighv1-47, Esyt2, Gm48079, Trim27, Fam50b, Gm34276, Ninj1, Fgd3, Unc5a, ENSMUSG00000113459, Gm47513, Cast, ENSMUSG00000086743, Gm47216, Gm48684, Oxsm, Gm47794, Comtd1, A430057M04Rik,
Gm47907, Sh3bp5, Ncoa4, ENSMUSG00000100162, Arl11, Fdft1, Scel, Gm48937, 9330188P03Rik, Cldn10, AA536875, Tars1, Sub1, Rpl30, Zfp706, Ncald, Gm49254, Gm49211, Has2os, Washc5, Nsmce2, Them6, Mrtfa, 4930483J18Rik, Xrcc6,
Desi1, 5031439G07Rik, Pim3, Tmem117, Snora2b, Gm49449, ENSMUSG00000095635, ENSMUSG00000084304, Socs1, Sdf2l1, Gm6440, Gm20615, Gm49582, Lpp, Mir28a, Lrrc15, Mylk, Gm23518, Nit2, ENSMUSG00000097876, Vgll3, D16Ertd472e, Mir155, ENSMUSG00000116834, Gm49723,
Gm21926, Scaf8, Prkn, Pacrg, Map3k4, 4732491K20Rik, Prss30, Mrps34, Unkl, ENSMUSG00000096022, Clic1, Rnf39, Runx2, Plin3, Uhrf1, C3, Rab31, Smchd1, ENSMUSG00000092097, ENSMUSG00000117573, Reep5, Sil1, Gm50149, Arap3, Gnpda1,
ENSMUSG00000118153, ENSMUSG00000086607, Bvht, Grpel2, 1500015A07Rik, Gm26972, Rab27b, Ark2n, ENSMUSG00000056682, Rpl21-ps8, ENSMUSG00000094281, Slc3a2, Ganab, Cd5, Or5a21, ENSMUSG00000086213, Zfand5, Tjp2, Pabir1, Gm50173, Ankrd1, Sorbs1, Zfyve27, Hps1, Gm16244,
Gm24400, Sh3pxd2a, ENSMUSG00000097636, Gm32441, Frmd4a, Gm28641, Gm37520, Gm13293, 8030442B05Rik, ENSMUSG00000098575, Il1rn, Gm13415, Nrarp, Notch1, Zer1, Sh2d3c, Zbtb43, Gm13474, Psmd14, ENSMUSG00000081801, Cry2, Commd9, Gm13986, Pak6, Knl1,
Ppip5k1, Atp8b4, Usp8, Ralgapb, Lpin3, Oser1, ENSMUSG00000099632, Zmynd8, Gm11461, Ptpn1, Pfdn4, Gm16796, Tpd52l2, Tcea2, Snx16, Gm29741, Gm30292, Gm43472, ENSMUSG00000036381, Mbnl1, Khdc4, Gm16048, S100a4, Psmd4, Otud7b,
H2bc21, H2ac20, Zfp697, Gm43242, Gm15986, Gm43260, Slc6a17, Csf1, Gstm5, 4933431E20Rik, Gclm, Fbxl4, Akirin2, ENSMUSG00000085223, Plaa, Gm12851, Pde4b, Faf1, Ctps1, Exo5, Rlf, Trappc3, Psmb2, Gm23845, Laptm5,
ENSMUSG00000086850, ENSMUSG00000087943, ENSMUSG00000092909, 4930515B02Rik, Hspb7, Cfap74, Fgl2, ENSMUSG00000095205, Snhg26, Nub1, Gm43660, Mir3473e, Nicol1, Nop14, Grk4, Acox3, Cd38, ENSMUSG00000029089, C130083M11Rik, Lias, Rpl9, Rhoh, Gm43279, C78283, Cenpc1,
Gm24524, ENSMUSG00000097877, Evi5, Idua, Oas3, Gm43069, ENSMUSG00000104872, Gm42651, Denr, Vgf, Ubl3, Vps50, 1700019G24Rik, Hilpda, Irf5, Mir29a, 2210408F21Rik, Fam180a, Ptn, ENSMUSG00000102622, Add2, Gm44418, H1f10, Gm5577, ENSMUSG00000106591,
Gm44045, Aicda, Tspan9, ENSMUSG00000030363, Clec2h, 2310001H17Rik, Gm43914, Aebp2, Gm44013, Spx, Irag2, Lmntd1, Leng8, D030047H15Rik, Sbk3, Napa, Calm3, Dmpk, B9d2, Plekhg2, Samd4b, Fxyd5, Klk9, Bax, Sphk2,
Rpl18, Gm37613, Gm29296, Mir6416, Rlbp1, Gm10160, Efl1, Saxo2, Ctxnd1, Rab30, ENSMUSG00000074024, Gab2, Trim6, Trim30a, Tpp1, ENSMUSG00000109749, Gm18780, Ypel3, ENSMUSG00000055323, Hsd3b7, Sec23ip, Acadsb, Ikzf5, Dhx32, Rpl21-ps13,
Bet1l, Ric8a, Gm45785, Gm44789, Mcf2l, Letm2, ENSMUSG00000043794, Fnta, Gm45411, Tex15, ENSMUSG00000081316, Gatad2a, Tmem161a, Arrdc2, Map1s, Slc35e1, ENSMUSG00000097000, ENSMUSG00000093276, Gm8077, Gm8079, Gm18001, Ptger1, Mri1, Gm7418, Gins3,
ENSMUSG00000110661, Gcsh, Usp10, ENSMUSG00000092329, Snai3, Cwf19l2, Mmp10, Gm17571, ENSMUSG00000097439, Cdkn2d, Mir199a-1, Swsap1, Gm16164, Gm27201, Gm27163, St3gal4, Gm47232, Mpzl2, Nxpe1-ps, Mir34b, Mir34c, Fdx1, Poglut3, Prmt2ip, Ubl7,
Rps11-ps1, Gm33180, ENSMUSG00000095956, Map2k1, Rab11a, Tpm1, Mapk6, 4933433G15Rik, 4930554C24Rik, Gm22830, Plscr1, Gm16262, Zbtb38, Alas1, Gm33564, Iqcf1, ENSMUSG00000088955, Als2cl, 4930520O04Rik, Gm49427, Cxcr6, F8a, Irak1, Mir718, Mir5132,
Fundc2, Gm14748, Diaph2, Prps1, Tsc22d3, Vegfd, Tcea1, Rgs20, Slco5a1, Gm28095, ENSMUSG00000102093, Fer1l5, Cracdl, Wdr75, ENSMUSG00000086836, Gm37930, Rufy4, ENSMUSG00000093155, Tuba4a, Gm28100, Ngef, Neu2, Arl4c, 1700067G17Rik, ENSMUSG00000101662,
Rnu4atac, ENSMUSG00000107722, Gm28857, Rassf5, ENSMUSG00000099959, Nucks1, Chit1, Gm28277, Gm34816, Gm28693, Rabgap1l, Cenpl, Dars2, Suco, Tiprl, Mgst3, Uhmk1, 4930500M09Rik, Dusp12, Gm26620, Slamf7, Ifi204, Mndal, Drc8, Gm37033,
Gm26169, Flvcr1, Spata45, ENSMUSG00000097416, ENSMUSG00000111165, 4930598N05Rik, Gm31904, ENSMUSG00000097007, Utrn, Txlnb, Gm20655, Gm18942, ENSMUSG00000110938, Gm15271, ENSMUSG00000088978, Gm48486, Gm48671, ENSMUSG00000111368, Gm35430, Cep85l, Ranbp2, Eif4ebp2, Ado, Mrln, Bicc1,
Hacl2, Rnf126, Ptbp1, E130317F20Rik, Mob3a, Izumo4, Eef2, Dapk3, ENSMUSG00000112110, Ttc41, Gm48195, ENSMUSG00000117008, Gm36283, Nap1l1, Tmem19, Gm33677, Helb, Gm35865, Il23a, ENSMUSG00000088393, Smarcc2, Mir8105, Rpl41, Itga7, Ascc2,
Gm25142, Plek, Gm37439, Peli1, ENSMUSG00000085665, Vrk2, ENSMUSG00000068314, ENSMUSG00000085772, Stk10, Fgf18, Ranbp17, Havcr2, Rack1, Gm25296, Irgm1, Mgat1, Gfpt2, Clk4, Msantd5l, ENSMUSG00000082380, Ccdc69, Natd1, Aldh3a1, Sack1g, ENSMUSG00000081340,
Pmp22, ENSMUSG00000085532, Dvl2, Coro6, Tlcd1, Gm17235, Ksr1, Evi2b, Ccl5, Cltc, Mir142b, Mir142, C030037D09Rik, Gm11496, Zfp652, Snx11, Gm25106, Krtap4-16, Hap1, Stat5b, G6pc1, Gm52986, ENSMUSG00000064702, Taco1, ENSMUSG00000085255,
Gm11714, Ttyh2, Sec14l1, Usp36, Aatk, Hmga1b, Gm48558, Slc66a3, Rrm2, Gm48237, 9130015A21Rik, Dock4, Zfp277, ENSMUSG00000112412, ENSMUSG00000114005, Ppm1a, Susd6, Gm47941, Gm47943, Acot4, ENSMUSG00000113475, Gm47447, Gm48709, Zc2hc1c, Sptlc2,
Gm15996, Ighv1-58, Sp4, ENSMUSG00000088797, H4c12, H2bc22, H2ac22, Vmn1r210, H3c6, ENSMUSG00000088030, Gm22013, BC005537, Prl6a1, Gm6129, ENSMUSG00000114665, Smim13, ENSMUSG00000085759, Ranbp9, Fam8a1, ENSMUSG00000095214, Card19, Hk3, ENSMUSG00000021557, Ctla2a, Gm49391,
Adgrv1, Gm15907, Sgtb, 3830408C21Rik, Pde4d, Nr1d2, Mrps16, Zmiz1, Gm47920, Gm48004, Sfmbt1, Dnah1, Gm49217, Mapk8, Ghitm, Psmc6, Gm48912, 4930538L07Rik, Nuggc, Tsc22d1, Rgcc, Pcdh17, Gm9275, Pcdh9, Gm48971,
Mbnl2, ENSMUSG00000088749, Nipbl, Gm41277, Cdh10, 4930592A05Rik, Tspyl5, Mtdh, ENSMUSG00000115009, Gm18092, Angpt1, ENSMUSG00000097805, Ebag9, Gm37947, Efr3a, Sla, Ptk2, Gm49066, ENSMUSG00000088128, Ppp1r16a, Rbfox2, Eif3d, Sun2, Gm16576, 8430426J06Rik,
Smdt1, Tspo, Tbc1d22a, Pced1b, Rarg, Gtsf1, Gm49960, ENSMUSG00000093897, Snx29, Abcc1, ENSMUSG00000116936, ENSMUSG00000088049, Ap2m1, Map3k13, 1300002E11Rik, St6gal1, Ccdc50, Pigz, Gm49731, Itgb5, Kalrn, Golgb1, Ccdc80, Dzip3, Cd47,
ENSMUSG00000116919, ENSMUSG00000055972, A930006K02Rik, Gm49625, Gm49626, Gm49722, Dyrk1a, Mpc1, Airn, Zfp52, Srrm2, Elob, Nme3, Mir3082, Atp6v0e, Rpl10a, Gm49889, Mapk14, ENSMUSG00000117050, ENSMUSG00000086534, Zfp414, Angptl4, Hsd17b8, Gm16181, ENSMUSG00000093921,
ENSMUSG00000086867, Flot1, Ppp1r18, Rcan2, Supt3, Abcc10, Tfeb, Yju2, Gm16712, Plin4, Sema6b, Vapa, Ankrd12, ENSMUSG00000073374, Gm49905, Wdr43, Lbh, Fez2, Epcam, Fbxo11, Lyzl1, Tmco6, Pcdhgc5, Sh3rf2, Trim36,
ENSMUSG00000103616, Txnl1, Gm50247, F830208F22Rik, Slc14a1, Gm48683, Mir6985, Gm31166, Sf1, ENSMUSG00000079467, Mark2, Zfta, ENSMUSG00000118330, Ms4a4c, Osbp, 1110059E24Rik, Abhd17b, Mamdc2, Cd274, ENSMUSG00000117964, Acta2, Pcgf5, ENSMUSG00000114235, Hectd2, Oga,
Wbp1l, Gsto2, Gfra1, Gm23691, Gm38273, Etl4, Abca2, C8g, Fbxw5, Med22, Rpl7a, Slc2a6, Golga2, Swi5, Gm27197, Gm13470, Gm13491, Scn3a, Rapgef4, Chrna1os, 4930440I19Rik, Dnajc10, Qser1, Gm13914, Gm28183,
Ino80, Ehd4, Itpripl1, Mtln, Plcb4, ENSMUSG00000092758, Entpd6, Pxmp4, Ahcy, ENSMUSG00000109877, ENSMUSG00000053353, Ttpal, Sys1, Acot8, Zswim3, Eya2, Ube2v1, Cebpb, AY702102, Nelfcd, Cpb1, Gm37136, Tnfsf10, Mannr, Usp13,
ENSMUSG00000106584, 1700017G19Rik, Pgrmc2, D3Ertd751e, Sclt1, Slc7a11, P2ry12, Mme, ENSMUSG00000103620, Fbxw7, Fcrl1, Crabp2, Arhgef2, ENSMUSG00000093390, Slc50a1, Pygo2, Tdrkh, Arnt, Mrps21, Mtmr11, Bola1, Gm43121, Gm43061, ENSMUSG00000084760, Magi3,
Ampd2, Gnat2, Sass6, Trmt13, Usp53, Dapp1, Adh7, Gm43447, Ifi44l, Msh4, Nsmaf, Gm11823, Atp6v0d2, 1700025O08Rik, Mdn1, ENSMUSG00000081592, Ube2j1, 4933421O10Rik, Tbc1d2, Stx17, ENSMUSG00000086267, Ecpas, Slc31a1, Fkbp15, Mir491,
Gm12602, Gm12681, Tut4, ENSMUSG00000095676, Eri3, Tmem125, Gm23540, Pabpc4, Ptp4a2, Snora16a, Snhg12, ENSMUSG00000105911, Map3k6, Cnksr1, Clic4, Stpg1, ENSMUSG00000080806, Rcc2, 9430015G10Rik, Wdr46-ps, Cdk14, Gm43110, 1700022A21Rik, Ube3c, Cenpa,
Mapre3, ENSMUSG00000106229, Eif2b4, Snx17, Ift172, Mrpl33, Gm25767, Gm7882, Dthd1, Gm3716, Smim14, Gm43552, ENSMUSG00000107195, Aasdh, Gm43432, Anxa3, ENSMUSG00000099061, Gm29464, Pus1, Gm42489, Tmem119, Selplg, Usp30, Mmab, Mvk,
Mir7028, Rnf10, Rplp0, Bicdl1, Gm37028, Gm16064, ENSMUSG00000086847, Atp2a2, Tmem120b, Cdk2ap1, Crcp, Rabgef1, Ndufa12-ps, ENSMUSG00000072573, Ift22, Gm36266, Lrch4, Mepce, Zcwpw1, Gpr146, Gm42424, Gm43195, Brat1, Wipi2, Pdap1,
Bud31, Usp12, ENSMUSG00000104845, ENSMUSG00000087647, Stard13, Gm13857, Zc3hav1, Gm38294, Cul1, ENSMUSG00000052241, Repin1, Gm44965, ENSMUSG00000099068, Nt5c3, Vamp5, ENSMUSG00000108264, Gm44202, Tlx2, Rtkn, Mthfd2, ENSMUSG00000107926, Timcc, 1600020E01Rik, Vmn1r40, Vmn1r43,
Vmn1r42, ENSMUSG00000097462, ENSMUSG00000094510, Gm33201, Sumf1, Bhlhe40, 0610040F04Rik, Arl8b, ENSMUSG00000107704, Zfand4, Gm16556, Mlf2, Zfp384, 4930417O13Rik, Clec2d, Tmem52b, Bcl2l14, Dennd5b, Gm29708, Gm20553, Zfp628, Zscan22, Selenow, Ccdc9, Dedd2,
ENSMUSG00000108523, 4732471J01Rik, Akt2, Hnrnpl, Spred3, Gm44872, Gm26920, Zfp566, Cox7a1, Hcst, Nfkbid, Sbsn, Scaf1, Gm7336, ENSMUSG00000086628, B130024G19Rik, Gm45203, Gm6230, Gm44861, Lrrc32, Thap12, ENSMUSG00000086477, Uvrag, Gm45185, Atg16l2,
ENSMUSG00000110195, Trim12a, Gm15133, Fhip1b, Nrip3, 1110004F10Rik, ENSMUSG00000087621, Acsm3, 3100003L05Rik, Lat, Sh2b1, Il27, Ppp4c, Setd1a, Itgax, Pkp3, ENSMUSG00000099240, Nap1l4, Osbpl5, Tpcn2, Tnfsf13b, Gpat4, ENSMUSG00000103925, Gm45343, ENSMUSG00000087981,
Unc5d, Gsr, Gm45349, Prag1, Gm45360, Gm39185, Psd3, Ndufa13, Tssk6, Yjefn3, Ell, Use1, Ankle1, Tpm4, Zfp827, Gm30329, Gm45538, Gm45449, Rrad, Gm33023, Zdhhc1, Smpd3, Psmd7, Mlkl, 4933408N05Rik,
Map1lc3b, Rpl13, 4732419C18Rik, Gm45866, S1pr2, ENSMUSG00000111856, Fez1, Gm48127, Bcl9l, Pafah1b2, ENSMUSG00000099213, Csk, Larp6, Gm5122, Gm17749, Usp3, Nedd4, Gm34829, ENSMUSG00000110919, Filip1, Bcl2a1d, Gm37560, Gm37805, Stag1, Twf2
